GO Molecular Function Annotations 2023
Organism: Homo sapiens
Source: Harmonizome
curated annotations of genes with molecular functions

DCK, TK1 (deoxycytidine kinase activity; Catalysis of the reaction: NTP + deoxycytidine = NDP + CMP. (Gene Ontology, GO_0004137))
UMPS (orotidine-5'-phosphate decarboxylase activity; Catalysis of the reaction: H(+) + orotidine 5'-phosphate = CO(2) + UMP. (Gene Ontology, GO_0004590))
LIPE (1,3-diacylglycerol acylhydrolase activity)
NR1H4 (chenodeoxycholic acid binding; Interacting selectively and non-covalently with chenodeoxycholic acid. (Gene Ontology, GO_1902122))
NOXRED1, PYCR1, PYCR2, PYCR3 (pyrroline-5-carboxylate reductase activity; Catalysis of the reaction: L-proline + NADP+ = 1-pyrroline-5-carboxylate + NADPH + H+. (Gene Ontology, GO_0004735))
LARS1, LARS2 (leucine-tRNA ligase activity; Catalysis of the reaction: L-leucine + ATP + tRNA(Leu) = AMP + diphosphate + 2 H(+) + Leu-tRNA(Leu). (Gene Ontology, GO_0004823))
ALOX12, ALOX12B, ALOX15 (arachidonate 12(S)-lipoxygenase activity; Catalysis of the reaction: arachidonate + O(2) = (5Z,8Z,10E,12S,14Z)-12-hydroperoxyicosa-5,8,10,14-tetraenoate. (Gene Ontology, GO_0004052))
TXNDC12 (protein-disulfide reductase (glutathione) activity; Catalysis of the reaction: 2 glutathione + protein-disulfide = oxidized glutathione + protein-dithiol. (Gene Ontology, GO_0019153))
HMGCR (hydroxymethylglutaryl-CoA reductase (NADPH) activity; Catalysis of the reaction: (R)-mevalonate + CoA + 2 NADP(+) = (S)-3-hydroxy-3-methylglutaryl-CoA + 2 H(+) + 2 NADPH. (Gene Ontology, GO_0004420))
CMAHP (CMP-N-acetylneuraminate monooxygenase activity)
PSAP (ganglioside GM3 binding)
EPHX1, EPHX2, EPHX3, LTA4H, RNPEP (epoxide hydrolase activity; Catalysis of the reaction: an epoxide + H2O = a glycol. (Gene Ontology, GO_0004301))
PTGIR (prostacyclin receptor activity)
LTB4R, LTB4R2 (leukotriene B4 receptor activity; Combining with leukotriene B4, LTB4, to initiate a change in cell activity. Leukotriene B4 is also known as (6Z, 8E, 10E, 14Z)-(5S, 12R)-5,12-dihydroxyicosa-6,8,10,14-tetraen-1-oate. (Gene Ontology, GO_0001632))
GPC3 (peptidyl-dipeptidase inhibitor activity; Stops, prevents or reduces the activity of a peptidyl-dipeptidase. Peptidyl-dipeptidase activity catalyzes the release of C-terminal dipeptides from a polypeptide chain. (Gene Ontology, GO_0060422))
AMD1 (adenosylmethionine decarboxylase activity; Catalysis of the reaction: S-adenosyl-L-methionine + H(+) = S-adenosylmethioninamine + CO(2). (Gene Ontology, GO_0004014))
FTSJ1 (tRNA (guanosine-2'-O-)-methyltransferase activity)
DSE, DSEL (chondroitin-glucuronate 5-epimerase activity; Catalysis of the reaction: chondroitin D-glucuronate = dermatan L-iduronate. (Gene Ontology, GO_0047757))
CLIC6 (D3 dopamine receptor binding; Interacting selectively and non-covalently with a D3 dopamine receptor. (Gene Ontology, GO_0031750))
AADAT (2-aminoadipate transaminase activity; Catalysis of the reaction: 2-oxoglutarate + L-2-aminoadipate = 2-oxoadipate + L-glutamate. (Gene Ontology, GO_0047536))
AGMO (glyceryl-ether monooxygenase activity; Catalysis of the reaction: 1-alkyl-sn-glycerol + O2 + (tetrahydrobiopterin/tetrahydropteridine) = 1-hydroxyalkyl-sn-glycerol + H2O + (dihydrobiopterin/dihydropteridine). (Gene Ontology, GO_0050479))
IL21R (interleukin-21 receptor activity; Combining with interleukin-21 and transmitting the signal from one side of the membrane to the other to initiate a change in cell activity. (Gene Ontology, GO_0001532))
HGSNAT (heparan-alpha-glucosaminide N-acetyltransferase activity; Catalysis of the reaction: acetyl-CoA + heparan alpha-D-glucosaminide = CoA + heparan N-acetyl-alpha-D-glucosaminide. (Gene Ontology, GO_0015019))
SMOX (spermine:oxygen oxidoreductase (spermidine-forming) activity; Catalysis of the reaction: H(2)O + O(2) + spermine = 3-aminopropanal + H(2)O(2) + spermidine. (Gene Ontology, GO_0052901))
UFL1 (UFM1 ligase activity)
FTCD, HAL, SDS, SDSL, SRR (ammonia-lyase activity; Catalysis of the release of ammonia by the cleavage of a carbon-nitrogen bond or the reverse reaction with ammonia as a substrate. (Gene Ontology, GO_0016841))
FUT1, FUT2 (alpha-(1,2)-fucosyltransferase activity; Catalysis of the transfer of an L-fucosyl group from GDP-beta-L-fucose to an acceptor molecule to form an alpha-(1->2) linkage. (Gene Ontology, GO_0031127))
CDS1, CDS2, TAMM41 (phosphatidate cytidylyltransferase activity; Catalysis of the reaction: CTP + phosphatidate = diphosphate + CDP-diacylglycerol. (Gene Ontology, GO_0004605))
GALT, TUT1, TUT4, TUT7, UAP1, UAP1L1 (uridylyltransferase activity; Catalysis of the transfer of an uridylyl group to an acceptor. (Gene Ontology, GO_0070569))
SAMD8, SGMS1, SGMS2 (sphingomyelin synthase activity; Catalysis of the reaction: 1,2-diacyl-sn-glycero-3-phosphocholine + ceramide = 1,2-diacyl-sn-glycerol + sphingomyelin. (Gene Ontology, GO_0033188))
